Organism: Caenorhabditis elegans
Source: Alliance of Genome Resources disease annotations
Evidence codes: IEA electronic annotation

Associated genes (1):
- age-1 (Phosphatidylinositol 3-kinase age-1): implicated via orthology, IEA based on PIK3CG (Hsa)

Disease: immunodeficiency 97
A T cell and NK cell immunodeficiency that is characterized by variable features and and that has material basis in compound heterozygous mutation in the PIK3CG gene on chromosome 7q22.
Identifier: DOID:0061067
Synonyms: IMD97; immunodeficiency 97 with autoinflammation
Parent terms: is a autosomal recessive disease; is a T cell and NK cell immunodeficiency; is a Hereditary Autoinflammatory Diseases
